Disease: congenital disorder of glycosylation Ie
Species: Mus musculus
Database: Alliance of Genome Resources disease annotations
Description: A congenital disorder of glycosylation I that is characterized by psychomotor delay, seizures, hypotonia, facial dysmorphism and microcephaly and has material basis in homozygous or compound heterozygous mutation in the DPM1 gene on chromosome 20q13.
Identifier: DOID:0080557
Synonyms: CDG1E; CDG Ie; CDGIe; congenital disorder of glycosylation 1e; congenital disorder of glycosylation type 1E; congenital disorder of glycosylation, type IE
Parent terms: is a congenital disorder of glycosylation type I; is a autosomal recessive disease
Evidence codes: IEA electronic annotation

Associated genes (1):
- Dpm1 (dolichyl-phosphate mannosyltransferase subunit 1, catalytic): implicated via orthology, IEA based on DPM1 (Hsa)
